Organism: Nakaseomyces glabratus CBS 138
Source: Gene Ontology annotations
Aspect: cellular component
Evidence codes: IEA electronic annotation

Genes annotated directly (1):
- CAGL0M09295g: part of, IEA

Further genes annotated to more specific terms (9):
- ADA3
- CAGL0F07381g
- CAGL0H00616g
- CAGL0B04785g
- GCN5
- CAGL0B04609g
- CAGL0M03201g
- CAGL0K09746g
- ADA2 (chromatin-binding transcription regulator ADA2)

GO term: histone acetyltransferase complex
A protein complex that possesses histone acetyltransferase activity.
Identifier: GO:0000123
Synonyms: histone acetylase complex
Parent terms: is a protein acetyltransferase complex; part of chromatin
Child terms with annotated genes: SAGA-type complex (6); H4 histone acetyltransferase complex (3)
